GO term: ATP:phosphate antiporter activity
Species: Mus musculus
Database: Gene Ontology annotations
Description: Enables the transfer of ATP from one side of a membrane to the other according to the reaction: ATP(out) + phosphate(in) = ATP(in) + phosphate(out).
Identifier: GO:0140987
Synonyms: ATP:inorganic phosphate antiporter activity; inorganic phosphate:ATP antiporter activity
Parent terms: is a ATP transmembrane transporter activity; is a organophosphate:phosphate antiporter activity
Aspect: molecular function
Evidence codes: EXP inferred from experiment; IBA biological aspect of ancestor; IEA electronic annotation; ISO sequence orthology; ISS sequence or structural similarity

Genes annotated directly (4):
- Slc25a25 (solute carrier family 25 (mitochondrial carrier, phosphate carrier), member 25): enables, ISS; IBA; IEA; ISO
- Slc25a41 (solute carrier family 25, member 41): enables, EXP PMID:18928449; IBA
- Slc25a24 (solute carrier family 25 (mitochondrial carrier, phosphate carrier), member 24): enables, ISS; IEA; ISO
- Slc25a23 (solute carrier family 25 (mitochondrial carrier; phosphate carrier), member 23): enables, ISS; IBA; IEA; ISO
